GO term: PCNA complex
Species: Drosophila melanogaster
Database: Gene Ontology annotations
Description: A protein complex composed of three identical PCNA monomers, each comprising two similar domains, which are joined in a head-to-tail arrangement to form a homotrimer. Forms a ring-like structure in solution, with a central hole sufficiently large to accommodate the double helix of DNA. Originally characterized as a DNA sliding clamp for replicative DNA polymerases and as an essential component of the replisome, and has also been shown to be involved in other processes including Okazaki fragment processing, DNA repair, translesion DNA synthesis, DNA methylation, chromatin remodeling and cell cycle regulation.
Identifier: GO:0043626
Synonyms: PCNA homotrimer; proliferating cell nuclear antigen complex
Parent terms: is a DNA polymerase processivity factor complex; is a nuclear protein-containing complex
Aspect: cellular component
Evidence codes: IBA biological aspect of ancestor; NAS non-traceable author statement

Genes annotated directly (2):
- PCNA (Proliferating cell nuclear antigen): part of, NAS PMID:10747065; IBA
- PCNA2 (Proliferating cell nuclear antigen 2): part of, IBA
